# HP_ABNORMAL_HEART_SOUND

Organism: Homo sapiens
Source: MSigDB 2026.2.Hs, Human Phenotype Ontology

Abnormal heart sound. Any abnormal noise generated by the beating heart. []

Members (49):
PCSK9 NOTCH1 GATA5 ABCG8 ADAMTS19 ADNP MYH7 GAA FOCAD ABCG5 DDX6 BICRA FIG4 DHRS3 SCO2 SMAD9 PRKAR1A SLC25A4 NSD1 LDLRAP1 TBX20 TWIST1 SMAD6 LRRC7 TMEM260
ELN FBN1 SPTBN1 CITED2 LDLR NRAP CWC27 PEX2 RNU6ATAC CIC GATA4 PSMD12 TLL1 MYH6 GATA6 BMPR2 ROBO4 GNPTAB RBBP8 APOB SDHD ACTC1 NIPBL NKX2-5

Exact source: HP:0031657
